Organism: Homo sapiens
Source: Harmonizome dataset HPO Gene-Disease Associations
Set type: phenotype
Association: gene-phenotype associations by mapping disease genes to disease phenotypes
Measurement: association by data aggregation

Genes (69):
TNFSF12, FLCN, PMS2, MUTYH, CDKN2D, PTPRJ, PTCH2, AKT1, CDKN2B, STK11, MLH3, PDGFRL, NFKB2, CD19, SMAD4, CR2, TNFRSF13C, TERT, EPCAM, MS4A1, SDHA, ICOS, KLF6, LRBA, IRF1,
PTCH1, BAX, SUFU, BUB1, RAD54B, AXIN2, BUB1B, KRAS, CDK4, CHEK2, SDHD, TREX1, APC, BMPR1A, NRAS, CASP10, TNFRSF13B, CDKN2A, SDHB, FGFR3, PMS1, PDGFRA, BUB3, CD81, ERBB2,
TP53, PIK3CA, DCC, LRRFIP2, FGFR2, CTNNB1, PRKCD, PTPN12, MSH2, MCC, CEP57, POT1, KIT, MLH1, SDHC, TGFBR2, EP300, MSH6, MC1R

Gene list: neoplasm of the stomach
A tumor (abnormal growth of tissue) of the stomach. (Human Phenotype Ontology, HP_0006753)
Link: http://compbio.charite.de/hpoweb/showterm?id=HP:0006753
